Schopf-Schulz-Passarge syndrome
Rattus norvegicus, Alliance of Genome Resources disease annotations

An ectodermal dysplasia characterized by multiple eyelid apocrine hidrocystomas, palmoplantar keratoderma, hypotrichosis, hypodontia and nail dystrophy that has material basis in homozygous or compound heterozygous mutation in the WNT10A gene on chromosome 2q35.

Identifier: DOID:0111647
Synonyms: eccrine tumors-ectodermal dysplasia; eccrine tumors with ectodermal dysplasia; keratosis palmoplantaris-cystic eyelids-hypodontia-hypotrichosis syndrome; keratosis palmoplantaris with cystic eyelids, hypodontia, and hypotrichosis; palmoplantar hyperkeratosis-cystic eyelids-hypodontia-hypotrichosis syndrome; palmoplantar keratoderma-cystic eyelids-hypodontia-hypotrichosis syndrome
Parent terms: is a autosomal dominant disease; is a anodontia; is a ectodermal dysplasia; is a eyelid benign neoplasm; is a palmoplantar keratosis; is a hypotrichosis
Evidence codes: IEA electronic annotation

Associated genes (1):
- Wnt10a (Wnt family member 10A): implicated via orthology, IEA based on WNT10A (Hsa)
